Compound: PROSTAGLANDIN D2
Species: Homo sapiens
Database: Probes & Drugs

Targets (9):
- PTGER2 (prostaglandin E receptor 2): agonist; biochemical pActivity 5.0
- PTGER3 (prostaglandin E receptor 3): agonist; biochemical pActivity 7.22
- PTGDR2 (prostaglandin D2 receptor 2): agonist; biochemical pActivity 8.0
- ALDH1A1 (aldehyde dehydrogenase 1 family member A1): biochemical pActivity 4.45
- PTGER4 (prostaglandin E receptor 4): agonist; biochemical pActivity 8.77
- PTGDR (prostaglandin D2 receptor): agonist; biochemical pActivity 8.55
- PTGER1 (prostaglandin E receptor 1): agonist; biochemical pActivity 4.7
- PTGFR (prostaglandin F receptor): agonist; biochemical pActivity 7.7
- SLCO2A1 (solute carrier organic anion transporter family member 2A1): cellular pActivity 7.42
